GO term: sulfurtransferase activity
Species: Candidozyma auris
Database: Gene Ontology annotations
Description: Catalysis of the transfer of sulfur atoms from one compound (donor) to another (acceptor).
Identifier: GO:0016783
Synonyms: sulphurtransferase activity
Parent terms: is a transferase activity, transferring sulphur-containing groups
Child terms with annotated genes: biotin synthase activity (1); lipoate synthase activity (2)
Aspect: molecular function
Evidence codes: IEA electronic annotation

Genes annotated directly (3):
- B9J08_003059: enables, IEA
- B9J08_003825: enables, IEA
- CJI97_003131: enables, IEA

Further genes annotated to more specific terms (3):
CJI97_002545, B9J08_001422, CJI97_001182
